Organism: Caenorhabditis elegans
Source: WormBase anatomy annotations

Genes expressed here (1):
- mab-5 (Homeobox protein mab-5): WBPaper00001798

Structure: P10.pap
post-embryonic cell of pedigree P10.pap
Identifier: WBbt:0007219
Parent terms: is a post-embryonic cell
